DG(18:3n3/0:0/18:3n3)
Homo sapiens, Harmonizome dataset HMDB Metabolites of Enzymes

Link: http://www.hmdb.ca/metabolites/HMDB56366
Set type: metabolite
Association: protein-metabolite associations by manual literature curation
Measurement: association by literature curation

Genes (108):
- KSR1 (kinase suppressor of ras 1)
- CIT (citron rho-interacting serine/threonine kinase)
- CDS2 (CDP-diacylglycerol synthase 2)
- PLCD1 (phospholipase C delta 1)
- PNLIPRP1 (pancreatic lipase related protein 1)
- LIPF (lipase F, gastric type)
- PLCB4 (phospholipase C beta 4)
- SGMS1 (sphingomyelin synthase 1)
- LPL (lipoprotein lipase)
- RASGRP4 (RAS guanyl releasing protein 4)
- PLCH2 (phospholipase C eta 2)
- PRKCI (protein kinase C iota)
- PLCE1 (phospholipase C epsilon 1)
- RASSF1 (Ras association domain family member 1)
- RAF1 (Raf-1 proto-oncogene, serine/threonine kinase)
- CDC42BPB (CDC42 binding protein kinase beta)
- PGS1 (phosphatidylglycerophosphate synthase 1)
- CDC42BPG (CDC42 binding protein kinase gamma)
- DGKD (diacylglycerol kinase delta)
- PNLIPRP2 (pancreatic lipase related protein 2 (gene/pseudogene))
- DGAT2L6 (diacylglycerol O-acyltransferase 2 like 6)
- TRPC6 (transient receptor potential cation channel subfamily C member 6)
- PNPLA3 (patatin like domain 3, 1-acylglycerol-3-phosphate O-acyltransferase)
- TRPC3 (transient receptor potential cation channel subfamily C member 3)
- STAC3 (SH3 and cysteine rich domain 3)
- DGKH (diacylglycerol kinase eta)
- PRKCE (protein kinase C epsilon)
- UNC13A (unc-13 homolog A)
- CHPT1 (choline phosphotransferase 1)
- LIPG (lipase G, endothelial type)
- PRKCG (protein kinase C gamma)
- BRAF (B-Raf proto-oncogene, serine/threonine kinase)
- SLC27A1 (solute carrier family 27 member 1)
- ARHGAP45 (Rho GTPase activating protein 45)
- DGAT1 (diacylglycerol O-acyltransferase 1)
- AWAT2 (acyl-CoA wax alcohol acyltransferase 2)
- ARHGEF28 (Rho guanine nucleotide exchange factor 28)
- PRKD3 (protein kinase D3)
- LIPC (lipase C, hepatic type)
- RASGRP2 (RAS guanyl releasing protein 2)
- DGKB (diacylglycerol kinase beta)
- PLPP1 (phospholipid phosphatase 1)
- ROCK2 (Rho associated coiled-coil containing protein kinase 2)
- DGKI (diacylglycerol kinase iota)
- UNC13C (unc-13 homolog C)
- PLCG2 (phospholipase C gamma 2)
- PLCB3 (phospholipase C beta 3)
- PLCB1 (phospholipase C beta 1)
- PLCD4 (phospholipase C delta 4)
- PCYT1A (phosphate cytidylyltransferase 1A, choline)
- DAGLA (diacylglycerol lipase alpha)
- PLPP3 (phospholipid phosphatase 3)
- RASGRP1 (RAS guanyl releasing protein 1)
- GMIP (GEM interacting protein)
- GAL3ST1 (galactose-3-O-sulfotransferase 1)
- ROCK1 (Rho associated coiled-coil containing protein kinase 1)
- MYO9B (myosin IXB)
- PNPLA2 (patatin like domain 2, triacylglycerol lipase)
- PLCD3 (phospholipase C delta 3)
- AGK (acylglycerol kinase)
- PLCB2 (phospholipase C beta 2)
- UNC13B (unc-13 homolog B)
- CEL (carboxyl ester lipase)
- PLCZ1 (phospholipase C zeta 1)
- PLCG1 (phospholipase C gamma 1)
- LIPE (lipase E, hormone sensitive type)
- PNLIP (pancreatic lipase)
- VAV3 (vav guanine nucleotide exchange factor 3)
- PRKD1 (protein kinase D1)
- PRKCH (protein kinase C eta)
- MOGAT3 (monoacylglycerol O-acyltransferase 3)
- PLPP2 (phospholipid phosphatase 2)
- TRPC7 (transient receptor potential cation channel subfamily C member 7)
- PRKCQ (protein kinase C theta)
- AKAP13 (A-kinase anchoring protein 13)
- CDIPT (CDP-diacylglycerol--inositol 3-phosphatidyltransferase)
- DAGLB (diacylglycerol lipase beta)
- ARHGAP29 (Rho GTPase activating protein 29)
- PNPLA4 (patatin like domain 4, phospholipase and triacylglycerol lipase)
- DGKK (diacylglycerol kinase kappa)
- PITPNM1 (phosphatidylinositol transfer protein membrane associated 1)
- PNLIPRP3 (pancreatic lipase related protein 3)
- DGKG (diacylglycerol kinase gamma)
- PLEKHM1 (pleckstrin homology and RUN domain containing M1)
- SGMS2 (sphingomyelin synthase 2)
- AWAT1 (acyl-CoA wax alcohol acyltransferase 1)
- DEF8 (differentially expressed in FDCP 8 homolog)
- ARHGEF2 (Rho/Rac guanine nucleotide exchange factor 2)
- PRKD2 (protein kinase D2)
- KSR2 (kinase suppressor of ras 2)
- DGKQ (diacylglycerol kinase theta)
- DGAT2 (diacylglycerol O-acyltransferase 2)
- PLEKHM3 (pleckstrin homology domain containing M3)
- PRKCZ (protein kinase C zeta)
- PRKCB (protein kinase C beta)
- VAV2 (vav guanine nucleotide exchange factor 2)
- PRKCA (protein kinase C alpha)
- MOGAT1 (monoacylglycerol O-acyltransferase 1)
- PLCH1 (phospholipase C eta 1)
- DGKA (diacylglycerol kinase alpha)
- DGKE (diacylglycerol kinase epsilon)
- PRKCD (protein kinase C delta)
- RAPGEF2 (Rap guanine nucleotide exchange factor 2)
- TNS2 (tensin 2)
- ARAF (A-Raf proto-oncogene, serine/threonine kinase)
- CDS1 (CDP-diacylglycerol synthase 1)
- CDC42BPA (CDC42 binding protein kinase alpha)
- MOGAT2 (monoacylglycerol O-acyltransferase 2)
